BL308 (SMC1A)
Homo sapiens, Harmonizome dataset NURSA Protein Complexes

Set type: protein complex
Association: protein-protein complex associations by identification of protein in complex recovered using IP-MS
Measurement: protein complex by immuno-precipitation followed by mass spectrometry

Genes (154):
ACTC1, ACTG1, ACTL6A, ACTN4, ALDOA, BAIAP3, BEND3, C4A, CASP14, CCT5, CCT6A, CEP135, CFAP44, CFL2, CHD4, CLTA, CLTC, CNOT1, CTBP1, CTBP2, CTTNBP2NL, DCD, DDB1, DDX17, DDX3Y,
DDX5, DNAH6, DSP, EEF1A1, EEF1A2, EFCAB13, EIF3D, F5, FGFR1OP2, FHL2, FLG2, FLNA, FLNB, GAPDH, GSN, GSTM2, GTF2I, H2AC8, HDAC1, HDAC2, HMGB1, HNRNPA2B1, HNRNPD, HNRNPK, HNRNPM,
HNRNPU, HSD17B4, HSP90AA1, HSP90AB1, HSPA1A, HSPA1B, HSPA1L, HSPA5, HSPA6, HSPA8, HSPB1, IQGAP1, JUP, LCORL, LMNA, MAF, MAGED2, MAP1B, MAP3K12, MOB4, MTA2, MYL12B, NHERF1, NOL4L, NUMA1,
PCBP1, PCBP2, PCMTD1, PCMTD2, PCYT1A, PDS5A, PDS5B, PKM, PLOD3, PPP1R37, PPP2CB, PPP2R1A, PRDX1, PRPF19, PTBP1, PTPRO, PUF60, RAB37, RACGAP1, RAD21, RAD21L1, RBBP4, RBM26, RFC4, RIF1,
RPL10A, RPL11, RPL7, RPL7A, RPL8, RPLP0, RPS13, RPS14, RPS27A, RUVBL1, RUVBL2, SEPTIN9, SFPQ, SMC1A, SMC3, STAG1, STAG2, STRIP1, STRN, STRN3, STRN4, STX2, STX3, SYNE2, TARDBP,
TAX1BP1, TBC1D9B, TOP2A, TOP2B, TPM1, TPM3, TRIM21, TRPS1, TUBA1B, TUBA1C, TUBA3E, TUBA4A, TUBB, TUBB3, TUBB4B, TUBB6, UBC, UBQLN1, URB2, USP13, UTP4, VIM, WAPL, XRCC6, YWHAB,
YWHAE, YWHAZ, ZEB1, ZSCAN9
